# Signaling by Rho GTPases, Miro GTPases and RHOBTB3

Organism: Homo sapiens
Source: Harmonizome dataset Reactome Pathways 2024
Set type: pathway
Association: protein-pathway associations from curated pathways
Measurement: association by literature curation

Genes (688):
AAAS, ABCD3, ABI1, ABI2, ABL1, ABL2, ABR, ACBD5, ACTB, ACTC1, ACTG1, ACTN1, ACTR2, ACTR3, ADD3, AHCTF1, AKAP12, AKAP13, ALDH3A2, ALS2, AMIGO2, ANKFY1, ANKLE2, ANKRD26, ANLN,
AR, ARAP1, ARAP2, ARAP3, ARFGAP2, ARFGAP3, ARHGAP1, ARHGAP10, ARHGAP11A, ARHGAP11B, ARHGAP12, ARHGAP15, ARHGAP17, ARHGAP18, ARHGAP19, ARHGAP20, ARHGAP21, ARHGAP22, ARHGAP23, ARHGAP24, ARHGAP25, ARHGAP26, ARHGAP27, ARHGAP28, ARHGAP29,
ARHGAP30, ARHGAP31, ARHGAP32, ARHGAP33, ARHGAP35, ARHGAP39, ARHGAP4, ARHGAP40, ARHGAP42, ARHGAP44, ARHGAP45, ARHGAP5, ARHGAP6, ARHGAP8, ARHGAP9, ARHGDIA, ARHGDIB, ARHGDIG, ARHGEF1, ARHGEF10, ARHGEF10L, ARHGEF11, ARHGEF12, ARHGEF15, ARHGEF16,
ARHGEF17, ARHGEF18, ARHGEF19, ARHGEF2, ARHGEF25, ARHGEF26, ARHGEF28, ARHGEF3, ARHGEF39, ARHGEF4, ARHGEF40, ARHGEF5, ARHGEF6, ARHGEF7, ARHGEF9, ARL13B, ARMCX3, ARPC1A, ARPC1B, ARPC2, ARPC3, ARPC4, ARPC5, ATP6AP1, AURKB,
B9D2, BAIAP2, BAIAP2L1, BAIAP2L2, BASP1, BCAP31, BCR, BIRC5, BLTP3B, BRK1, BTK, BUB1, BUB1B, BUB3, C1QBP, CALM1, CAPZB, CAV1, CAVIN1, CCDC187, CCDC88A, CCNE1, CCP110, CCT2, CCT6A,
CCT7, CDC20, CDC25C, CDC37, CDC42, CDC42BPA, CDC42BPB, CDC42EP1, CDC42EP2, CDC42EP3, CDC42EP4, CDC42EP5, CDC42SE2, CDCA8, CDH1, CDKN1B, CENPA, CENPC, CENPE, CENPF, CENPH, CENPI, CENPK, CENPL, CENPM,
CENPN, CENPO, CENPP, CENPQ, CENPS-CORT, CENPT, CENPU, CEP97, CFL1, CFTR, CHN1, CHN2, CIT, CKAP4, CKAP5, CKB, CLASP1, CLASP2, CLIP1, CLTC, COPS2, COPS4, CPD, CPNE8, CPSF7,
CSK, CTNNA1, CTNNB1, CTTN, CUL3, CYBA, CYBB, CYFIP1, CYFIP2, DAAM1, DBN1, DBT, DDRGK1, DDX39B, DDX4, DEF6, DEPDC1B, DIAPH1, DIAPH2, DIAPH3, DLC1, DLG4, DLG5, DNMBP, DOCK1,
DOCK10, DOCK11, DOCK2, DOCK3, DOCK4, DOCK5, DOCK6, DOCK7, DOCK8, DOCK9, DSG1, DSG2, DSN1, DSP, DST, DVL1, DVL2, DVL3, DYNC1H1, DYNC1I1, DYNC1I2, DYNC1LI1, DYNC1LI2, DYNLL1, DYNLL2,
ECT2, EFHD2, ELMO2, EMC3, EMD, EPHA2, EPSTI1, ERBIN, ERCC6L, ESYT1, EVL, FAF2, FAM135A, FAM13A, FAM13B, FAM169A, FAM91A1, FARP1, FARP2, FERMT2, FGD1, FGD2, FGD3, FGD4, FGD5,
FILIP1, FLNA, FLOT1, FLOT2, FMNL1, FMNL2, FMNL3, FNBP1, FNBP1L, FRS2, FRS3, GARRE1, GFOD1, GIT1, GIT2, GJA1, GMIP, GNA13, GOLGA3, GOLGA8R, GOPC, GPS1, GRB2, GRB7, H2AB1,
H2AC14, H2AC18, H2AC20, H2AC4, H2AC6, H2AC7, H2AJ, H2AX, H2AZ2, H2BC1, H2BC11, H2BC12, H2BC12L, H2BC13, H2BC14, H2BC15, H2BC17, H2BC21, H2BC26, H2BC3, H2BC4, H2BC5, H2BC9, H3-3A, H3C15,
H3C8, H4C1, HGS, HINT2, HMOX2, HNRNPC, HSP90AA1, HSP90AB1, HSPE1, HTR7, IL32, INCENP, IQGAP1, IQGAP2, IQGAP3, ITGB1, ITGB3BP, ITSN1, ITSN2, JAG1, JUP, KALRN, KCTD13, KCTD3, KDM1A,
KDM4C, KIDINS220, KIF14, KIF18A, KIF2A, KIF2B, KIF2C, KIF5A, KIF5B, KLC1, KLC2, KLC3, KLC4, KLK2, KLK3, KNL1, KNTC1, KTN1, LAMTOR1, LBR, LCK, LEMD3, LETM1, LIMK1, LIMK2,
LIN7B, LMAN1, LMNB1, LRRC1, LRRC41, MACO1, MAD1L1, MAD2L1, MAP3K11, MAPK1, MAPK11, MAPK14, MAPK3, MAPRE1, MCAM, MCF2, MCF2L, MEN1, MFN1, MFN2, MIS12, MOSPD2, MPP7, MRTFA, MSI2,
MTMR1, MTR, MTX1, MUC13, MYH10, MYH11, MYH14, MYH9, MYL12B, MYL6, MYL9, MYLK, MYO19, MYO6, MYO9A, MYO9B, NCF1, NCF2, NCF4, NCK1, NCK2, NCKAP1, NCKAP1L, NCKIPSD, NCOA2,
NDC80, NDE1, NDEL1, NDUFA5, NDUFS3, NET1, NF2, NGEF, NHS, NIPSNAP2, NISCH, NOX1, NOX3, NOXA1, NOXO1, NSFL1C, NSL1, NUDC, NUF2, NUP107, NUP133, NUP160, NUP37, NUP43, NUP85,
NUP98, OBSCN, OCRL, OPHN1, OSBPL11, PAFAH1B1, PAK1, PAK2, PAK3, PAK4, PAK5, PAK6, PARD6A, PARD6B, PCDH7, PDE5A, PDPK1, PEAK1, PFN1, PFN2, PGRMC2, PHIP, PICALM, PIK3C3, PIK3CA,
PIK3R1, PIK3R2, PIK3R3, PIK3R4, PIN1, PKN1, PKN2, PKN3, PKP4, PLD1, PLD2, PLEKHG1, PLEKHG2, PLEKHG3, PLEKHG4, PLEKHG4B, PLEKHG5, PLEKHG6, PLIN3, PLK1, PLXNA1, PLXNB1, PLXND1, PMF1, POTEE,
PPP1CB, PPP1CC, PPP1R12A, PPP1R12B, PPP1R14A, PPP2CA, PPP2CB, PPP2R1A, PPP2R1B, PPP2R5A, PPP2R5B, PPP2R5C, PPP2R5D, PPP2R5E, PRAG1, PRC1, PREX1, PREX2, PRKCA, PRKCB, PRKCD, PRKCZ, PTK2, PTK2B, PTPN13,
RAB7A, RAB9A, RAB9B, RAC1, RAC2, RAC3, RACGAP1, RALBP1, RALGAPA1, RANBP2, RANGAP1, RAP1GDS1, RAPGEF1, RASAL2, RASGRF2, RBBP6, RBMX, RCC2, RHOA, RHOB, RHOBTB1, RHOBTB2, RHOBTB3, RHOC, RHOD,
RHOF, RHOG, RHOH, RHOJ, RHOQ, RHOT1, RHOT2, RHOU, RHOV, RHPN1, RHPN2, RND1, RND2, RND3, RNF20, ROCK1, ROCK2, ROPN1, RPS27, RRAS2, RTKN, S100A8, S100A9, SACK1B, SAMM50,
SCAI, SCFD1, SCRIB, SEC13, SEH1L, SEMA4F, SENP1, SFN, SGO1, SGO2, SH3BP1, SH3PXD2A, SH3RF1, SHKBP1, SHMT2, SKA1, SKA2, SLC1A5, SLC4A7, SLITRK3, SLITRK5, SLK, SNAP23, SOS1, SOS2,
SOWAHC, SPATA13, SPC24, SPC25, SPDL1, SPEN, SPTAN1, SPTBN1, SRC, SRF, SRGAP1, SRGAP2, SRGAP3, SRRM1, STAM, STAM2, STARD13, STARD8, STBD1, STEAP3, STIP1, STK10, STK38, STMN2, STOM,
STX5, SWAP70, SYDE1, SYDE2, TAGAP, TAOK1, TAOK3, TAX1BP3, TEX2, TFRC, TIAM1, TIAM2, TJP2, TMEM59, TMEM87A, TMOD3, TMPO, TNFAIP1, TOR1AIP1, TPM3, TPM4, TRA2B, TRAK1, TRAK2, TRIO,
TRIP10, TUBA1A, TUBA1B, TUBA1C, TUBA3C, TUBA3E, TUBA4A, TUBA4B, TUBA8, TUBAL3, TUBB1, TUBB2A, TUBB2B, TUBB3, TUBB4A, TUBB4B, TUBB6, TUBB8, TUBB8B, TWF1, TXNL1, UACA, UBXN11, USP9X, VAMP3,
VANGL1, VANGL2, VAPB, VAV1, VAV2, VAV3, VCP, VHL, VIM, VMA22, VRK2, WAS, WASF1, WASF2, WASF3, WASL, WDR11, WDR6, WDR81, WDR91, WHAMM, WIPF1, WIPF2, WIPF3, WWP2,
XPO1, YKT6, YWHAB, YWHAE, YWHAG, YWHAH, YWHAQ, YWHAZ, ZAP70, ZNF512B, ZW10, ZWILCH, ZWINT

Link: https://reactome.org/PathwayBrowser/#/R-HSA-9716542
